# AGGUGCU

Organism: Gallus gallus
Source: miEAA, miRBase Seed family mature

microRNAs (1):
- gga-miR-12240-3p
